Gene set: negative regulation of myoblast differentiation
Species: Homo sapiens
Database: Harmonizome dataset GO Biological Process Annotations 2025
Description: Any process that stops, prevents, or reduces the frequency, rate or extent of myoblast differentiation. A myoblast is a mononucleate cell type that, by fusion with other myoblasts, gives rise to the myotubes that eventually develop into skeletal muscle fibers. (Gene Ontology, GO_0045662)
Link: http://amigo.geneontology.org/amigo/term/GO:0045662
Set type: biological process
Association: gene-biological process associations from curated gene annotations
Measurement: association by literature curation

Genes (17):
- SOX9 (SRY-box transcription factor 9)
- EID2B (EP300 interacting inhibitor of differentiation 2B)
- MSTN (myostatin)
- CSRP3 (cysteine and glycine rich protein 3)
- SCAF1 (SR-related CTD associated factor 1)
- SOX8 (SRY-box transcription factor 8)
- SOSTDC1 (sclerostin domain containing 1)
- DLL1 (delta like canonical Notch ligand 1)
- NOTCH1 (notch receptor 1)
- TBX3 (T-box transcription factor 3)
- ZFHX3 (zinc finger homeobox 3)
- ANKRD2 (ankyrin repeat domain 2)
- PRICKLE1 (prickle planar cell polarity protein 1)
- TGFB1 (transforming growth factor beta 1)
- TMEM182 (transmembrane protein 182)
- SOX4 (SRY-box transcription factor 4)
- BMP4 (bone morphogenetic protein 4)
